# CTCF_A549_hg19_6 (part 2 of 2)

Organism: Homo sapiens
Source: Harmonizome dataset ENCODE Transcription Factor Binding Site Profiles
Set type: transcription factor binding site profile
Association: gene-transcription factor binding site profile associations by binding of transcription factor near transcription start site of gene in cell line
Measurement: transcription factor DNA-binding by ChIP-seq

Genes, continued:
METTL23, METTL25, METTL25B, METTL5, MEX3B, MGARP, MGAT5B, MGC12916, MGC72080, MGRN1, MICAL2, MICAL3, MICALL1, MIDN, MIEN1, MIF, MIF4GD, MINAR1, MINDY1, MINPP1, MIPEP, MIR100HG, MIR101-1, MIR1181, MIR1184-1,
MIR1184-2, MIR1184-3, MIR1238, MIR124-3, MIR1243, MIR1245A, MIR1245B, MIR1252, MIR126, MIR1260B, MIR129-1, MIR130A, MIR1322, MIR141, MIR142, MIR143, MIR145, MIR148B, MIR152, MIR153-1, MIR17, MIR17HG, MIR18A, MIR1908, MIR191,
MIR1915, MIR1915HG, MIR193A, MIR19A, MIR200C, MIR202, MIR22, MIR26A1, MIR2861, MIR29A, MIR3124, MIR3128, MIR3130-1, MIR3130-2, MIR3131, MIR3155A, MIR3155B, MIR3158-1, MIR3158-2, MIR3167, MIR3185, MIR3196, MIR320B1, MIR33B, MIR3613,
MIR3615, MIR3648-1, MIR3651, MIR3654, MIR3663, MIR3678, MIR3687-1, MIR375, MIR3925, MIR3940, MIR3960, MIR425, MIR4253, MIR4291, MIR4322, MIR4323, MIR4443, MIR4472-2, MIR4488, MIR449A, MIR449B, MIR449C, MIR4500HG, MIR4505, MIR4513,
MIR4531, MIR4540, MIR4645, MIR4647, MIR4652, MIR4664, MIR4672, MIR4677, MIR4678, MIR4683, MIR4686, MIR4687, MIR4695, MIR4709, MIR4712, MIR4724, MIR4739, MIR4740, MIR4757, MIR4761, MIR4782, MIR4783, MIR4784, MIR4787, MIR484,
MIR548W, MIR567, MIR589, MIR601, MIR614, MIR615, MIR630, MIR638, MIR646HG, MIR663A, MIR675, MIR708, MIR718, MIR759, MIR762, MIR769, MIR770, MIR92B, MIR937, MIS18BP1, MISO1, MITD1, MIX23, MIXL1, MLF2,
MLLT1, MLLT11, MLNR, MMAA, MMP10, MMP11, MND1, MOB3B, MORC2-AS1, MORC4, MORF4L1, MORF4L2, MORN3, MOV10, MPC1, MPLKIP, MPV17, MPV17L2, MPZL1, MRAS, MREG, MRGPRF, MRGPRG, MRGPRG-AS1, MRGPRX4,
MRM1, MROH1, MROH8, MRPL10, MRPL11, MRPL17, MRPL23, MRPL30, MRPL34, MRPL38, MRPL39, MRPL4, MRPL41, MRPL42, MRPL54, MRPL58, MRPS12, MRPS2, MRPS30, MRPS33, MRPS34, MS4A15, MS4A6E, MS4A8, MSANTD3,
MSI1, MSL3, MSRB1, MST1P2, MT1DP, MT1IP, MTDH, MTERF1, MTF1, MTFP1, MTFR1, MTHFD1L, MTHFD2, MTHFS, MTMR4, MTMR6, MTMR9, MTMR9LP, MTNR1A, MTRES1, MTX1, MUC1, MUCL1, MUCL3, MUS81,
MXD1, MXI1, MYC, MYCBPAP, MYCL, MYCN, MYCNOS, MYEOV, MYH7B, MYL12A, MYL6, MYLIP, MYLK-AS1, MYLK4, MYO15B, MYO18A, MYO1B, MYO1D, MYO1F, MYO1H, MYO3A, MYO5B, MYO7A, MYOCD, MYOF,
MYOG, MYOM3, MYRF, MZT2A, MZT2B, N4BP2, N4BP2L2, NAA50, NAAA, NABP2, NADK2, NADSYN1, NAE1, NANOS2, NAPA, NBN, NBPF10, NBPF15, NBPF7P, NBPF9, NCALD, NCBP2, NCBP3, NCEH1, NCKAP1,
NCKIPSD, NCOA3, NCOA4, NCOA7, NCOR2, NDE1, NDUFA6, NDUFAB1, NDUFAF3, NDUFAF4, NDUFAF6, NDUFB10, NDUFB11, NDUFB6, NDUFB7, NDUFB9, NDUFV1, NECAB2, NECAP2, NECTIN1, NECTIN2, NEDD4, NEDD4L, NEFM, NEK1,
NEK5, NEK7, NEK8, NEMF, NES, NETO2, NEU1, NEURL2, NEURL3, NFATC4, NFE2L2, NFIB, NFKB2, NFKBIA, NFKBIL1, NGDN, NGFR, NHEJ1, NHERF1, NHLRC1, NHS, NHSL1-AS1, NHSL2, NIBAN2, NIFK,
NIP7, NIPAL1, NIPAL3, NIPBL, NIPSNAP2, NKAIN2, NKAIN3, NKD2, NLE1, NLRX1, NMB, NME1, NME1-NME2, NME2, NME3, NME9, NMNAT1, NMUR1, NOB1, NOC3L, NOG, NOL11, NOL3, NOL4L, NOL7,
NOL9, NOM1, NOMO1, NOMO2, NOMO3, NOP10, NOP53, NOTUM, NOXA1, NPAS2, NPAT, NPBWR1, NPC1, NPDC1, NPFF, NPPA-AS1, NPPC, NPR1, NPR2, NPR3, NPRL2, NPTX1, NPTXR, NPY1R, NPY2R,
NQO2, NR0B1, NR2C1, NR2F1, NR2F2, NR4A1, NR6A1, NRARP, NRF1, NRG1, NRG2, NRN1L, NRTN, NRXN2, NSFL1C, NSG1, NSG2, NSMCE4A, NT5C, NTMT1, NTRK1, NTRK2, NTRK3, NTS, NUDT15,
NUDT17, NUDT19, NUDT3, NUDT8, NUP205, NUS1, NUSAP1, NXN, NXPH3, NYAP1, OCRL, ODAD1, ODAD3, ODR4, OIP5, OLFML2A, OLFML3, OMA1, OMP, OPN5, OPTN, OR2A14, OR2T1, OR4F16, OR4F21,
OR4F29, OR4F3, OR4K2, OR4S1, OR5T1, OR7E91P, ORAI1, ORC1, ORC2, ORC4, ORC6, OS9, OSBPL3, OSBPL7, OSGEPL1, OTOP2, OTUD3, OTUD4, OVCA2, OXCT2, OXR1, OXT, OXTR, P2RX4, P2RY11,
P2RY13, P2RY2, P3H1, P3H2, P3H4, P4HA1, P4HTM, PABPC1L, PABPC4, PACS1, PADI6, PAFAH2, PAGR1, PAIP1, PAIP2, PAK1, PAK6, PALM3, PANK2, PAQR4, PARK7, PARL, PARM1, PARP1, PARP14,
PARP16, PARP3, PARP6, PATZ1, PAWR, PAX2, PAX9, PBLD, PCBD2, PCBP2, PCDH1, PCDH12, PCDHA1, PCDHA12, PCDHA13, PCDHA3, PCDHA4, PCDHA5, PCDHA7, PCDHA8, PCDHA9, PCDHAC1, PCDHB10, PCDHB11, PCDHB13,
PCDHB14, PCDHB2, PCDHB6, PCDHB7, PCDHB8, PCDHB9, PCDHGA1, PCDHGA12, PCDHGA2, PCDHGA5, PCDHGA7, PCDHGB1, PCDHGB2, PCDHGB3, PCDHGB4, PCDHGB5, PCDHGB6, PCDHGB7, PCGF1, PCNA, PCNP, PCNX1, PCOLCE, PCOTH, PCP4,
PCSK7, PDE11A, PDE4A, PDE5A, PDE9A, PDGFRA, PDGFRL, PDK2, PDLIM1, PDRG1, PDS5A, PDS5B, PDZD9, PEAK1, PEAR1, PEG10, PELO, PENK, PER2, PES1, PEX1, PEX10, PEX26, PEX5, PEX7,
PFDN4, PFKFB4, PFN3, PGAM1, PGAP4, PGBD2, PGCKA1, PGM2, PHACTR4, PHAX, PHF7, PHLDA1, PHLDA2, PHLDB1, PHLDB3, PHLPP1, PHTF2, PIERCE1, PIEZO1, PIGC, PIGF, PIGH, PIGO, PIGV, PIGZ,
PIK3AP1, PIK3CA, PIK3IP1, PILRA, PIM2, PINK1, PINX1, PIP5K1C, PIR, PITPNC1, PITPNM1, PKD1P1, PKHD1, PKN1, PKN3, PKNOX2, PKP4, PLA2G10, PLAUR, PLCB1, PLCB3, PLCD3, PLCL1, PLCL2, PLEC,
PLEKHA3, PLEKHA6, PLEKHA7, PLEKHA8P1, PLEKHG2, PLEKHG4, PLEKHJ1, PLK2, PLK3, PLPP3, PLPP6, PLRG1, PLXDC1, PLXNA2, PLXNB3, PLXNC1, PMPCB, PMVK, PNMT, PNOC, PNPLA7, POC1B, POC1B-GALNT4, POFUT3, POGLUT2,
POLG2, POLM, POLQ, POLR1F, POLR1G, POLR2C, POLR2D, POLR2H, POLR2J, POLR2J2, POLR2J3, POLR2J4, POLR3A, POLR3B, POLR3C, POLR3E, POLR3H, POM121L2, POMK, PON3, POP7, POU2AF3, POU2F1, POU2F2, POU2F3,
POU6F1, PPARD, PPARG, PPFIBP2, PPIB, PPIF, PPIL4, PPIP5K1, PPL, PPM1D, PPM1F, PPM1G, PPM1H, PPM1J, PPP1CA, PPP1CB, PPP1R14A, PPP1R3B, PPP1R3C, PPP1R3E, PPP1R9A, PPP1R9B, PPP2CB, PPP3R1, PPP4R1L,
PPP4R2, PPP5C, PPP6C, PPP6R2, PPRC1, PPY, PRAC2, PRAME, PRDM1, PRDM16, PRDM4, PRDM8, PRDM9, PRDX5, PREP, PRICKLE1, PRICKLE2, PRICKLE3, PRICKLE4, PRIM2, PRKAA1, PRKAB1, PRKAB2, PRKAG1, PRKCE,
PRKCG, PRKCQ, PRKCSH, PRLHR, PRMT1, PRMT2IP, PRMT3, PRMT5, PRND, PRNT, PRPF18, PRPF38A, PRPF4, PRPF40A, PRPF40B, PRPF6, PRPH, PRR14, PRRC2C, PRSS23, PRSS27, PRSS30P, PRSS35, PRSS42P, PRSS48,
PRSS50, PRSS56, PRUNE1, PRXL2C, PSCA, PSD3, PSENEN, PSG1, PSG10P, PSG11, PSG2, PSG3, PSG4, PSG5, PSG6, PSG7, PSG8, PSG9, PSMB7, PSMC3IP, PSMC4, PSMD1, PSMD11, PSMD3, PSMD6,
PSMD9, PSMF1, PSMG2, PSORS1C2, PSTK, PSTPIP2, PTBP3, PTDSS2, PTGES2, PTGR1, PTH2, PTH2R, PTHLH, PTK6, PTMA, PTMS, PTP4A2, PTPN11, PTPN18, PTPN6, PTPN9, PTPRA, PTPRCAP, PTPRE, PTPRF,
PTPRM, PTPRU, PTTG1IP, PUM2, PUS7L, PVRIG, PWWP2B, PXDN, PXN, PXYLP1, PYGB, PYGO2, PYM1, PYROXD1, QDPR, QPCTL, QRFP, QSER1, QTRT1, R3HCC1, R3HDM1, RAB12, RAB13, RAB14, RAB22A,
RAB27A, RAB2B, RAB32, RAB34, RAB3IP, RAB5IF, RAB8A, RABAC1, RABGGTA, RAC3, RAD51D, RAD51L3-RFFL, RAD52, RADIL, RAI1, RALGAPB, RALGDS, RAMP1, RAN, RAP2C, RAPGEF3, RARS1, RASA4CP, RASAL1, RASD1,
RASGEF1A, RASGEF1C, RASGRP1, RASGRP2, RASIP1, RASL11A, RASSF5, RAVER2, RBBP5, RBBP6, RBCK1, RBIS, RBM10, RBM15, RBM15B, RBM17, RBM19, RBM45, RBM46, RBM48, RBM4B, RBM8A, RBMS3, RBPJL, RCAN2,
RCCD1, RCOR1, RCOR2, RCOR3, RCVRN, RDH10, RDH5, REEP5, RELT, REPS1, RERG, RETREG2, REV1, REX1BD, REXO1, RFFL, RFK, RGL2, RGMA, RGMB, RGPD5, RGPD6, RGPD8, RGS10, RGS2,
RGS20, RGS3, RGS4, RGS9, RHCG, RHOC, RHOF, RHOG, RHOQ, RHOT1, RHOT2, RIGI, RILP, RILPL1, RIMBP3, RIMBP3B, RIMBP3C, RIMS4, RIN1, RIN2, RINT1, RIPOR3, RMDN1, RMRP, RNASE7,
RND2, RND3, RNF115, RNF126, RNF141, RNF144A, RNF146, RNF150, RNF207, RNF214, RNF215, RNF216, RNF216P1, RNF224, RNF24, RNF43, RNF7, RNLS, RNU4ATAC, ROBO2, ROBO3, ROM1, ROR1, ROR2, RP9,
RP9P, RPGR, RPIA, RPL10, RPL10A, RPL18A, RPL26, RPL26L1, RPL27, RPL32, RPL32P3, RPL36, RPL36A, RPL36A-HNRNPH2, RPL38, RPL39L, RPL41, RPL5, RPL7, RPLP0, RPN2, RPP14, RPP25, RPP25L, RPP40,
RPRM, RPRML, RPS14, RPS15, RPS17, RPS19, RPS20, RPS26, RPS29, RPS3A, RPS4X, RPS6KA1, RPSA, RRAD, RRAGA, RRAGB, RRBP1, RRH, RRM2, RRN3P1, RRP1, RRP9, RRS1, RSAD1, RSF1,
RSKR, RSPH6A, RTCB, RTL9, RTN4, RTN4R, RTN4RL1, RUBCN, RUFY2, RUFY4, RUNX1T1, RUSC1-AS1, RUSC2, RUVBL2, RWDD3, RXFP3, RXRA, S100A1, SAA3P, SAAL1, SACK1D, SACK1H, SAE1, SAMD10, SAMD11,
SAMD4A, SAMD4B, SAMD5, SARAF, SARS2, SAT1, SATB2, SAXO4, SBDS, SBDSP1, SBF1, SBK2, SCAF11, SCAF8, SCAI, SCAND1, SCAP, SCARA5, SCARNA16, SCARNA2, SCARNA20, SCGB1C1, SCGB2A1, SCN2A, SCN3A,
SCN5A, SCN8A, SCNN1G, SCO2, SCRIB, SCRN2, SCUBE2, SDC1, SDF2L1, SDHA, SDK1, SDK2, SEC13, SEC14L1, SEC24B, SEC24B-AS1, SEC31B, SEC61A2, SECISBP2, SELENOM, SELENON, SELL, SEMA3C, SEMA3F, SEMA4C,
SEMA5A, SEMA5B, SEMA6A, SEMA6B, SENP3, SENP3-EIF4A1, SEPT5-GP1BB, SEPTIN2, SEPTIN7, SEPTIN7P9, SEPTIN9, SERF2, SERHL2, SERPINE2, SERTAD1, SERTAD2, SERTAD3, SETBP1, SF3A2, SF3A3, SFMBT1, SFN, SFR1, SFRP4, SFTPA1,
SFTPA2, SGCE, SGMS1, SGPL1, SGSM2, SH2B3, SH2D3A, SH2D4A, SH2D4B, SH3BGRL3, SH3BP5L, SH3GL1, SH3GL3, SH3GLB1, SH3GLB2, SH3KBP1, SH3RF3, SHB, SHBG, SHC1, SHROOM1, SIGLECL1, SIK1, SIK2, SIRT4,
SIRT5, SIX5, SLC11A2, SLC12A5, SLC12A9, SLC13A5, SLC14A1, SLC14A2, SLC16A1, SLC16A14, SLC16A6, SLC17A5, SLC18A1, SLC18B1, SLC1A4, SLC20A1, SLC22A11, SLC22A23, SLC23A3, SLC24A3, SLC25A1, SLC25A19, SLC25A22, SLC25A44, SLC25A45,
SLC25A48, SLC25A5, SLC25A5-AS1, SLC25A51, SLC26A10P, SLC26A2, SLC26A5, SLC27A2, SLC27A4, SLC29A3, SLC2A13, SLC2A4, SLC2A8, SLC30A1, SLC30A5, SLC31A2, SLC32A1, SLC33A2, SLC34A1, SLC35B1, SLC35B2, SLC35E2A, SLC35E2B, SLC35E4, SLC35F3,
SLC36A1, SLC37A4, SLC38A10, SLC39A13, SLC39A14, SLC39A8, SLC43A2, SLC48A1, SLC4A8, SLC4A9, SLC52A3, SLC5A10, SLC5A5, SLC60A2, SLC61A1, SLC6A4, SLC6A9, SLC7A6, SLC9A1, SLC9A4, SLC9A7, SLC9C1, SLCO3A1, SLCO4C1, SLIRP,
SLIRP-OT1, SLIT3, SLITRK5, SLX1A, SLX1A-SULT1A3, SLX1B, SLX1B-SULT1A4, SMA4, SMAGP, SMARCC2, SMARCD1, SMCO4, SMG7-AS1, SMIM12, SMIM13, SMIM29, SMIM3, SMIM5, SMIM8, SMNDC1, SMOC1, SMPD4, SMTNL2, SMYD5, SNAI1,
SNAPC4, SNAPC5, SNAR-A1, SNAR-A10, SNAR-A11, SNAR-A12, SNAR-A13, SNAR-A14, SNAR-A2, SNAR-A3, SNAR-A4, SNAR-A5, SNAR-A6, SNAR-A7, SNAR-A8, SNAR-A9, SNAR-B1, SNAR-B2, SNAR-C1, SNAR-C2, SNAR-C3, SNAR-C4, SNAR-C5, SNAR-D, SNAR-F,
SNAR-G1, SNAR-G2, SNAR-H, SNAR-I, SNHG11, SNHG20, SNHG7, SNORA13, SNORA17A, SNORA17B, SNORA24, SNORA6, SNORA70, SNORA71D, SNORA71E, SNORA7A, SNORA84, SNORD111B, SNORD124, SNORD126, SNORD139, SNORD15A, SNORD1C, SNORD32A, SNORD33,
SNORD34, SNORD35A, SNORD54, SNORD60, SNORD83A, SNRPD2, SNRPE, SNTA1, SNUPN, SNW1, SNX10, SNX15, SNX17, SNX18, SNX19, SNX22, SNX25, SNX33, SOAT1, SOCS1, SOCS2, SOCS3, SOD2, SOFU1, SORCS2,
SORL1, SORT1, SOST, SOX15, SP1, SP5, SP9, SPACDR, SPAG1, SPAG8, SPAG9, SPART-AS1, SPATA20, SPATA24, SPATA2L, SPDL1, SPDYE2, SPDYE2B, SPDYE6, SPECC1, SPEF1, SPEF2, SPEG, SPG11, SPHK1,
SPICE1, SPIN1, SPMIP4, SPMIP8, SPNS1, SPOCD1, SPOCK1, SPP1, SPR, SPRR1B, SPRY1, SPRYD7, SPSB2, SPTB, SPTSSB, SRCIN1, SRD5A3, SRF, SRGAP1, SRP9, SRPX, SRRM3, SRRM4, SRSF4, SRSF8,
SRSF9, SRXN1, SSBP1, SSH2, SSTR5, ST13P4, ST3GAL5, ST8SIA1, STAG1, STAG2, STAM2, STARD10, STAT3, STAT6, STAU2, STBD1, STEAP1, STEAP1B, STEAP2, STIM1, STK10, STK17A, STK26, STK3, STK32B,
STK39, STKLD1, STMP1, STOML1, STPG1, STRA13, STUM, STX16, STX16-NPEPL1, STX2, STX3, STX8, STXBP3, STXBP4, STYK1, SUDS3, SUFU, SUGCT, SULF2, SUOX, SURF4, SVIL, SVIP, SYCE3, SYCP2L,
SYMPK, SYNJ2, SYNM, SYNPO2, SYNRG, SYS1, SYS1-DBNDD2, SYT12, SYT17, SYT7, SYT8, SYTL2, TACR1, TADA2B, TAF12, TAF15, TAF1C, TAF6L, TAF7, TAFA2, TAFA3, TAMM41, TANGO6, TARBP2, TAS1R1,
TAS2R38, TASOR2, TATDN1, TBC1D14, TBC1D20, TBC1D21, TBC1D24, TBC1D4, TBC1D8, TBC1D9B, TBX1, TBX10, TBX2, TBX21, TBX6, TCAF1, TCAF2, TCAM1P, TCEA2, TCEAL1, TCERG1, TCF12, TCF7L1, TCHP, TCIM,
TCN2, TCP11, TCTN3, TDP2, TDRD3, TDRD7, TEDC1, TEKT4, TELO2, TENT5A, TERC, TESC, TESK1, TEX261, TEX264, TEX55, TFAM, TFAP2C, TFAP4, TFE3, TFEB, TGFA, TGFB1, TGFB1I1, TGFB3,
TGM2, TH, THAP10, THAP11, THBD, THBS1, THBS3, THEM6, THOC5, THRA, THRB, THUMPD1, TIGD2, TIGD4, TIMCC, TIMM22, TIMM44, TINF2, TIPARP, TIPARP-AS1, TIPE2, TK1, TLCD1, TLCD3B, TLCD4-RWDD3,
TLE1, TLE3, TLL2, TLN1, TLN2, TLR10, TLR3, TLR5, TLR6, TM2D3, TM4SF18, TM7SF2, TM7SF3, TMBIM1, TMBIM4, TMBIM6, TMC5, TMC7, TMCC2, TMCC3, TMCO6, TMEFF2, TMEM102, TMEM106C, TMEM109,
TMEM114, TMEM121, TMEM121B, TMEM134, TMEM141, TMEM158, TMEM161A, TMEM167B, TMEM170A, TMEM179B, TMEM184A, TMEM192, TMEM200C, TMEM201, TMEM221, TMEM238, TMEM260, TMEM266, TMEM267, TMEM272, TMEM31, TMEM41A, TMEM44, TMEM50A, TMEM51,
TMEM51-AS1, TMEM60, TMEM64, TMEM65, TMEM74B, TMEM80, TMEM82, TMEM92, TMEM95, TMOD1, TMPO, TMPRSS9, TMSB15B, TMT1B, TMTC2, TNFAIP3, TNFAIP8L2-SCNM1, TNFRSF10D, TNFRSF11A, TNFRSF13C, TNFRSF14, TNFRSF21, TNFRSF25, TNNI2, TNNT2,
TNR, TNS2, TOMM20L, TOMM22, TOMM40L, TOMM5, TOMM6, TONSL, TOPBP1, TOR2A, TOR4A, TOX4, TP53, TP53BP1, TP53BP2, TP53I11, TP53I3, TPD52L1, TPD52L2, TPGS1, TPGS2, TPH2, TPM4, TPPP3, TPR,
TPTE2P1, TPTE2P6, TRABD2A, TRAF2, TRAF6, TRAM1, TRAPPC2L, TRAPPC3, TRAPPC5, TREX1, TRIB1, TRIB2, TRIM13, TRIM14, TRIM45, TRIM46, TRIM47, TRIM5, TRIM65, TRIM8, TRIM9, TRIO, TRIP10, TRIR, TRMO,
TRMT112, TRPC3, TRPC4AP, TRPC7, TRPV2, TRRAP, TSC22D2, TSC22D3, TSEN54, TSFM, TSHR, TSLIG3C, TSPAN12, TSPAN15, TSPAN6, TSPOAP1, TSR1, TSSC4, TTC13, TTC19, TTC21B, TTC31, TTC33, TTC5, TTC7A,
TTC7B, TTC9B, TTLL1, TTLL11, TTLL12, TTLL4, TTPAL, TUBA1B, TUBB2A, TUBBP5, TUBGCP2, TXNDC9, TXNRD1, TYRO3, TYSND1, TYW1, TYW1B, TYW3, U2AF1, U2AF1L4, U2AF2, UBALD1, UBE2E3, UBE2G1, UBE2G2,
UBE2L6, UBE2O, UBE2Q1, UBE2Q2P1, UBE2T, UBE3D, UBE4B, UBFD1, UBQLN4, UBR7, UBTD2, UBXN1, UCHL3, UCKL1, UGCG, UGP2, UGT1A5, ULBP3, ULK2, ULK3, ULK4P1, ULK4P2, ULK4P3, UMODL1-AS1, UNC45A,
UNC5CL, UNKL, UPK2, UQCC2, UQCC4, UQCRC1, USB1, USF2, USH1G, USO1, USP15, USP2, USP22, USP4, USP42, USP43, UTP23, UTP25, UTP3, UTP6, VASP, VCP, VDR, VEGFA, VEZT,
VIPAS39, VIT, VKORC1, VMO1, VN1R2, VNN1, VPS13C, VPS13D, VPS18, VPS35, VPS35L, VPS36, VPS37D, VPS4A, VSIR, VSTM2B, VSTM2L, VSX1, VTA1, VTRNA1-2, VTRNA1-3, VWA2, WARS1, WASF1, WASH3P,
WASH7P, WBP2, WDR18, WDR25, WDR38, WDR41, WDR70, WDR73, WDR82, WDR89, WDR90, WDR97, WHRN, WNK1, WNT1, WNT11, WNT2B, WNT7A, WNT7B, WNT9A, WRNIP1, WSCD1, WWC1, WWOX, XKR8,
XKR9, XRCC5, XTBD1, XXYLT1, XYLB, YAF2, YARS2, YDJC, YJU2, YLPM1, YOD1, YPEL2, YPEL5, YTHDF1, YTHDF2, YWHAG, YY1, ZAR1L, ZBBX, ZBTB11, ZBTB33, ZBTB34, ZBTB39, ZBTB45, ZBTB7B,
ZC3H10, ZC3H7A, ZCCHC18, ZCCHC4, ZCCHC9, ZDHHC1, ZDHHC13, ZDHHC18, ZDHHC8BP, ZFAND4, ZFP36L2, ZFP64, ZFP91, ZFP91-CNTF, ZFTA, ZFTRAF1, ZFX, ZFY, ZFYVE9, ZGPAT, ZHX2, ZMYM2, ZMYND10, ZNF114, ZNF142,
ZNF185, ZNF205, ZNF212, ZNF219, ZNF232, ZNF236, ZNF25, ZNF250, ZNF251, ZNF266, ZNF268, ZNF274, ZNF280B, ZNF282, ZNF3, ZNF319, ZNF34, ZNF341, ZNF354A, ZNF398, ZNF417, ZNF425, ZNF503, ZNF503-AS2, ZNF511,
ZNF554, ZNF576, ZNF580, ZNF593, ZNF594, ZNF616, ZNF638, ZNF639, ZNF692, ZNF696, ZNF7, ZNF703, ZNF706, ZNF746, ZNF765, ZNF767P, ZNF777, ZNF778, ZNF783, ZNF786, ZNF821, ZNF843, ZNHIT2, ZNRD2, ZNRF1,
ZNRF2, ZPBP, ZRANB2, ZRANB3, ZSCAN10, ZSCAN12, ZSCAN2, ZSCAN20, ZSCAN25, ZSWIM7, ZW10, ZXDC, ZYX, ZZZ3
